Gene class: Gaucher disease
Species: Homo sapiens
Database: Human Protein Atlas

Genes (2):
- GBA1 (glucosylceramidase beta 1)
- PSAP (prosaposin)
